Multicentric femoral head ossification
Homo sapiens, Human Phenotype Ontology gene annotations

There is normally one ossification center in the head of the femur. This term applies if there are multiple such centers.

Identifier: HP:0008835
Parent terms: is a Abnormal ossification involving the femoral head and neck

Genes with this phenotype in their diseases (1):
- DYM (dymeclin): Smith-McCort dysplasia 1 (OMIM:607326)
